Gene list: CCNT2 (part 3 of 4)
Species: Homo sapiens
Database: Harmonizome dataset ENCODE Transcription Factor Targets
Description: cyclin T2. The protein encoded by this gene belongs to the highly conserved cyclin family, whose members are characterized by a dramatic periodicity in protein abundance through the cell cycle. Cyclins function as regulators of CDK kinases. Different cyclins exhibit distinct expression and degradation patterns which contribute to the temporal coordination of each mitotic event. This cyclin and its kinase partner CDK9 were found to be subunits of the transcription elongation factor p-TEFb. The p-TEFb complex containing this cyclin was reported to interact with, and act as a negative regulator of human immunodeficiency virus type 1 (HIV-1) Tat protein. A pseudogene of this gene is found on chromosome 1. Alternate splicing results in multiple transcript variants.[provided by RefSeq, Dec 2010] (NCBI Entrez Gene Database, 905)
Link: http://www.ncbi.nlm.nih.gov/gene/905
Set type: transcription factor
Association: target gene-transcription factor associations by binding of transcription factor near transcription start site of gene
Measurement: transcription factor DNA-binding by ChIP-seq

Genes, continued:
NME2, HBQ1, MRPL21, CPSF6, L1CAM, SOX17, F2RL1, SIK1, RPL36A-HNRNPH2, TMEM161A, SNORD32A, FBXO22, SDHD, TSLIG3C, PHKB, SCN1B, STX5, MIR574, PIK3CD, PAXBP1-AS1, RILPL1, TK1, NTAN1, CHD6, CRYBB2P1,
COQ2, RPL37A, MIR3064, MTSS2, LRRC42, CA13, CCDC14, LOC100506844, CCRL2, CAB39L, TANC1, LRTOMT, EIF4E, GDF9, SPSB1, PML, MBTPS1, OBI1, PEX6, RHOT1, TMEM39B, HHEX, KCNC3, LOC644656, MCU,
MIR26A2, CLEC16A, C8orf58, DALRD3, LRP2, RCAN3, PFKFB2, ITGA2, ATP8A1, IQGAP1, AXDND1, MIR194-1, ALG14, MSRB2, OAZ2, EIF2D, DHX40, ENOPH1, RFWD3, ACBD3, THOP1, LOC283922, ARAP3, GRK6, AP2A2,
ALOX12, POLE3, STAG2, KCNAB2, ESPL1, MARCHF7, STK11IP, CNPPD1, KCNK15, HMGB2, CBS, CERK, LMBR1, MACROD1, CRBN, SEMA3G, ARL6IP4, STX1A, PTMA, ABHD13, RPL18, PABIR3, IDS, SNORD50A, COCH,
ANXA7, CA2, GREM2, TBC1D2B, COBLL1, SPCS2, KPNA2, FBXO2, TMEM74B, F2RL3, SGO2, HMGA1, LSM4, AASS, FAM86FP, NPM1, RNPEP, HSPB2-C11orf52, GSTT1, TMEM143, PKD2, KLHDC10, RARA, CCND1, NEURL4,
KIFC3, SMIM19, RAB4B-EGLN2, ATP2A2, DUSP21, EDN2, TCTN1, TIMM17A, ARMC8, CENPM, FANCG, MORF4L2, TENT2, PTK2, ACAD9, MIR1908, SLC35F5, MCAM, OR51B5, TLCD3A, PXN, HSPA14, NELFB, RELA, EMC7,
RAB36, STX17, LRRC59, RPF1, ERC1, SCRN1, POGK, BCAS2, SUV39H1, LRATD1, RSPH1, SP3, FAM53C, C17orf75, SGSM2, SLC75A1, PELP1, KCNN4, ALKBH6, SLC71A1, CYB561, TIPARP, ADGRE2, SNHG3, EP400,
CA8, FBXO7, NR2C1, SLC5A11, HYMAI, RPL23A, MAPRE3, C1QBP, TCFL5, TCAP, CDK6, B4GALT2, GANC, PEX1, GSR, ABTB2, EID1, EIF5B, NUDT19, GPR155, HBS1L, PDPK1, RBPMS2, ADO, DPH6,
NMU, DNAJC25-GNG10, EMD, BLOC1S4, KIF3C, E4F1, GTF2A1, CHUK, KBTBD3, ELOB, CDK11A, SLC1A4, RPL39L, SEMA4F, BORA, ATG4D, KBTBD4, DUSP16, GAREM1, PLAA, MSH3, KMT5B, CHML, RNF187, ATG13,
G6PC3, PTPN18, COL9A3, MEX3C, SIRT6, SNRNP70, INSR, MCAT, CHIC2, RAB2B, NCAPG2, PCSK7, AMIGO3, RALB, C1orf35, GIGYF2, DHX36, CARMIL3, EME2, ABLIM3, SETMAR, CFAP74, HMGN4, LAP3, CD300LG,
LOC647323, EXD2, SP9, LRRC23, HSD17B4, EPOP, AHI1-DT, ELOVL1, AP1S2, PJA1, KCNH8, COLEC11, TMEM179, TBC1D19, RFX5, AIP, H4C1, ENC1, MRPL40, TMEM192, GSTA4, ESR2, PKIA, JRKL, DEUP1,
TAB1, MIF4GD, TAF5, ACER2, GCSH, ACCS, S100A2, BMP1, DPF1, ARF4, NOM1, ECI1, GNB1, MRPL28, SMG7, PUSL1, KTN1-AS1, PRF1, AGA, PTPRJ, CEP85L, KIAA0825, LAMTOR1, ABCA1, CECR3,
BTK, COL26A1, SRP14, FAM168A, CHMP1A, REPIN1, SIN3B, PVT1, WHRN, N4BP1, RSBN1, APPL2, DHRS7, HNRNPC, TBX19, PAAF1, PNKP, RAP2B, LOC440600, CLIP2, ARL6IP5, EGR3, OR51T1, MYG1, LIN9,
CLCC1, CYP26C1, PRORSD1P, SH3BGR, GALNT5, MIR4469, GDF2, MTCH2, AMOT, NSMCE2, EFNB2, BET1, ADRM1, GUSBP2, IER5L, MPLKIP, PDGFB, GP1BB, CAPN7, EIF3M, STRADB, CLPX, POLG2, CCDC88B, DBN1,
HACD2, GDF6, MGAT4B, TARBP1, STOML2, IKZF2, NRXN2, NOA1, C17orf100, SPTBN4, NUP62, MRPS18C, SCAF8, TARS2, TMEM97, NAGS, REXO4, HNMT, JAZF1, SERPINH1, MRPL9, MNS1, ABCC10, AREL1, SNORD59A,
SP2, FAT1, CCT3, CYBRD1, JADE3, CFAP263, SPEN-AS1, PALS2, CFAP119, ALDOA, SNORD43, SPATA6, BAGE, MAPKAP1, ETS2, LARGE1, MIR4767, GSPT1, TMEM9B, LHX6, NR6A1, MIIP, H4C12, DICER1-AS1, LDB1,
NPTXR, RPUSD2, APOBEC3B, DYNC1H1, ADSS1, SSMEM1, PLAAT5, ENTR1, DCUN1D2, TANGO2, CPSF4, TMEM200B, FOSL1, TMEM233, PRKAG1, SAV1, RHBDD3, NPY4R, GALNT4, CPT2, CRTC3, GNB1L, MED4, MIR3655, RPN2,
CATSPER2P1, PTAR1, BSN-DT, SPC25, CNPY1, MIR3917, FIRRM, THAP7, RCL1, HMBS, GSK3A, GAN, AVPI1, ORAI2, EXOC6B, LIN54, LYSET, PPP1CA, BBS12, ITPR3, ERRFI1, MIR503, SHBG, FAM86DP, NUDT16L1,
FABP6, NUP188, SLC26A4, KRT19, PIP4P2, CAMK2D, KRAS, CLDN23, CAST, MRPL37, MRPL4, BPGM, ADCK1, TGFBR2, MTHFR, CD160, PFDN5, SLC37A3, DOT1L, GAPVD1, GPATCH3, INTS2, LGMN, ATP2B4, NGRN,
GSTM4, ELMOD3, ACVR2A, NEK7, TEC, SLC38A12, COX7A2L, DCAF6, PIM3, TATDN2, DHX34, SLC25A34, MIR4292, MSX1, MIR2861, CCNJ, PATL1, DUSP12, EML1, AQP6, RPS24, CDCA7, CEP126, MED7, SUPT4H1,
G3BP1, CCDC121, NETO2, MPV17, COMMD3, NSFL1C, HSPB1, SNORD46, SPHK2, FNIP2, JUND, MIR1284, SEC23IP, DOK2, ISG15, KIF2A, EP300, KISS1R, ARHGAP44, HTR7P1, NEMF, RPL35A, SNORA33, SUPV3L1, GAK,
MICAL1, LINC00471, GEM, LPL, MED16, MIR622, RAB31, LAMB2, ILRUN, ENTPD3-AS1, GATAD1, STX18, GTPBP4, SNX29, MANBA, ATP5F1C, PMS2P3, HAGH, MAPK6, PRKAA1, DNAJC27, RAB5A, MRS2, SLC26A3, MDH2,
PI4KB, C7orf25, DDIAS, LOC100507250, SPAG1, ERN1, ANAPC7, CNIH3, CYP2R1, FEM1C, ARL4D, DNAJB6, MEGF9, CSTB, FBXO25, CNOT9, MIR210, EHD2, CCNF, ABHD18, FGF8, SRSF6, RPS27, ARL4A, SLC26A10P,
THEM6, SLC9A5, DUSP14, DSG2, AKAP10, NPDC1, SACK1G, CCDC83, PRRG1, ALG2, ACSS2, ENGASE, MIR193B, TIMMDC1, SLC38A7, CNNM3, EIF4H, CILP2, ASPM, LIPH, ERCC1, CELF1, ABHD8, CA11, RNF220,
HEATR1, LOC286190, SNORD33, ADAM15, PPP2CA, PRDX1, MIR4740, CMIP, CISH, RPS27L, HNRNPA2B1, GPRC5B, TFAP4, CORO2A, MRPS33, SAR1B, SCAMP1, NSMF, SBK1, CSTF1, HEBP2, LCLAT1, HAUS5, RNF170, SF3B3,
GFPT1, LSM14B, SDHA, DHRS3, RANBP2, CAPG, CPNE1, CDKN2AIP, ETFRF1, CERT1, SLC25A51, SIKE1, LINC00596, GNG8, HPS5, RIPK2, ALLC, FES, MRC2, CTSB, OGA, IKZF5, MYH7B, ABHD3, ARPC1B,
KCTD9, RFFL, SLC43A2, SLC2A4, OLMALINC, NUDT2, EXT2, RIMS3, LOC100130992, ENTPD5, SCN8A, RPL9, OTOP2, PYGB, LOC441666, LOC284837, ATP11A, EIF4A1, NDUFS2, TMC7, INSIG1, PGBD4, CASP2, SMARCD2, BORCS7,
BZW2, AXIN1, NMRAL2P, SRD5A2, DGUOK, C11orf96, STK40, MAPKAPK3, CSPG4, NXT1, TINF2, MCM4, INCA1, MRPL58, RRN3P3, PES1, C2orf69, SMPD4, COXFA4L3, EIF3B, GIN1, FAM20B, EPCAM, TAF8, SMIM43,
TCP11L1, DYNLT1, LAMTOR3, PPP1R26, OGFOD1, CEPT1, COA3, COX17, SLIRP, G2E3, RB1CC1, SDF2, NAA25, PAG1, C22orf23, ASPDH, FAM234B, B3GLCT, PSMA5, ABHD10, TOGARAM1, ORMDL1, LOH12CR2, FYRD1, BRCA2,
CCDC88C, NDUFB10, TMEM37, ESCO1, RAB26, PPP4R3B, EFHC2, MIR4738, LONRF2, SENP1, C10orf95, PPP6C, SF3A3, TMEM185A, DENND1B, ALAS1, KCNT2, RTEL1, AURKAIP1, HSPBP1, BTBD10, PCID2, ST3GAL3, CIRBP-AS1, ETHE1,
SUOX, GMCL1, RTKN, SLC3A2, RAB21, CASZ1, MTMR4, PARP2, IFT46, MOSPD1, ACD, PPIE, MRPS17, MYO18B, ADAMTS2, FRS3, MIR663A, ECPAS, FNBP1L, SYN3, HSD17B1, PUM1, POLL, MADD, FEZF1,
CPNE8, PPIH, TMEM234, TAF13, OSER1, RAB8A, AGAP3, TLK2, LINC02870, ST7-OT3, SMARCC2, LNPEP, INVS, SLC35A3, NT5C1A, ASNSD1, PHGDH, STK17A, EFHD1, RTN2, PHF20L1, CCDC112, ORC3, MED25, ITSN1,
SLC25A46, FPGT-TNNI3K, PET117, MIPEP, SFT2D1, CSTF3, SAMHD1, STX3, ARMC1, LINC00221, RPL7, FAM53A, KAZALD1, RBKS, DNAJB12, TMOD3, MAST1, ADGRV1, RALY, RBM14-RBM4, NAA80, FAM114A2, KCND1, SENP3-EIF4A1, SCGN,
RETREG2, PCGF6, COL1A1, ACOT13, KLHL17, FASTKD1, MATR3, RCHY1, PHOSPHO2-KLHL23, TMEM183A, FBXO17, SRA1, PRKAR2A, SGSH, DNAI7, FDX1, MTA3, GPAT3, NIPBL, RPS6KA3, BCKDHA, TMEM116, CDIPT, ABCB10, C1D,
NAA30, SNX33, HTATIP2, RPS6KA1, SELENOF, OSBPL2, KLHL5, COMMD7, GRTP1, BCR, FZD5, SMOX, IRX4, PLEKHA1, MALT1, POLR1C, CXCL2, NUMB, MIR4732, MXRA7, SRM, PLXNB1, DMRTB1, PDCD2L, SNORD48,
SLC23A1, LOC100289511, SMCO4, BTBD9, NFATC2, CUL5, MIR25, MT2A, TDG, ASCC3, ATG16L2, DPAGT1, GOLGA7, CDC42EP2, MIR4326, MYBPC2, ESRP1, ACVRL1, CTHRC1, FLJ42351, GTF2H3, MFN2, EEF2KMT, GOT2, ARG2,
SNORD22, DFFB, GPBP1, QSER1, ATP6V1G2, DMTF1, HAUS7, NCKAP5L, NTN3, SLC10A4, C2orf42, BRF2, CLDND1, EEPD1, SNORD74, DHPS, RBAK, CYTH3, TMEM102, SLC39A12, PCDHB5, COPZ1, S100PBP, ING1, MEA1,
FMC1, MIR200C, INTS10, PLEKHF1, DANCR, MIR4521, SUCLG2, ATRX, DCAF17, LOC100287944, SLC38A9, PCSK9, PPA1, MRPS2, PBRM1, MSANTD1, MIR3939, RFX2, PIK3R2, RSL1D1, KCNRG, ALG8, MTRFR, LMF2, SLC4A2,
ABCG2, SLC25A13, TEPSIN, PUDP, GNG3, CCDC24, PLEKHO1, RIOX1, SENP3, SRCAP, METTL25B, SLC38A2, CDC42EP4, MIR623, HOMER1, HEXA-AS1, STT3A, MIR3199-1, HDAC3, DYM, BUB1, SLC27A2, MXI1, KLHDC4, BRD9,
MAPKAPK2, BCS1L, PYCR2, HELZ2, KDM5C, PARD6A, AGO1, GPR108, PRAM1, TMEM41A, FAM222B, EGR4, RTN4IP1, METTL26, METAP1D, EXO5, FAM219B, CORO7, SMAP1, TMEM239, MYO7A, PCGF1, SLC13A3, HACL1, CBL,
DPYD, MBD6, SERF2-C15ORF63, JMJD7, MIR4441, MAOA, FGF22, ESPNP, LY96, MIR4751, MIR7-3HG, RBM17, SOX13, ACTB, CLP1, GAS6, SVIP, RPL29, FBXL19-AS1, PMAIP1, NOL10, DXO, ASAH1, CCDC50, LRR1,
MIR658, STXBP2, DSTN, RRM2, HINT3, DACT3, LOC100289495, CHCHD3, SMIM20, MRNIP, SNORA25, NCOA3, ARMCX3, FAABTP, NUAK2, PYROXD1, EXOG, PAX6, SQLE, ALOX5, MRPL47, MPO, FRAT1, TMF1, SLC25A35,
ALOXE3, DYNC2LI1, LARS2, SLC25A39, VMA12, RPL26, RAB1B, KRTAP10-5, BTLA, LOC100289561, DHRS4, ATRAID, FXYD2, BCAR3, PCGF3, HCFC2, LAGE3, PHLDB3, ATP5F1A, CALU, FAM89A, GBE1, GGACT, LRRC36, RACGAP1,
DIP2B, SNORA84, C3orf38, RTN4RL2, DARS2, LOC100630918, METTL21A, MAP3K3, CHMP4C, CEP83, PPME1, SAP30BP, HTRA2, OXTR, GLUD2, HNRNPD, EIF2B1, SNORA53, MIR4722, FASTK, RNF213, CPOX, B4GALNT1, SIX5, MAZ,
NCOA7, DUT, H2AC20, TMEM141, PEX5, MAPK1, ERGIC2, SYNJ2, SLC35A4, CD46, H3C2, BAG5, RASSF1, MIR570, SNW1, ICA1, EFR3B, CBY1, DHX38, LPCAT1, RAB12, FZD7, ST20-MTHFS, GRAMD1A, LAMP1,
ABCB4, PNPLA6, RFC1, HEPH, FSTL4, GUSB, MARCHF5, MAPK8IP1, CCDC62, DYRK1A, SNORD37, PPP4R4, NEK3, LAMTOR4, SF3B2, APLNR, GPATCH8, DEPDC4, ACE, ALG12, SAYSD1, CST6, ECSIT, HSD11B2, HOOK3,
NOL3, SPATS2, GABRD, SLX9, SMAD5, SAMD13, MC3R, PPIL6, BTBD19, TMEM158, KLHL12, GPR75-ASB3, CETN1, HMG20B, CANX, AHNAK2, DRC9, PEDS1, DDX17, EEF1E1-BLOC1S5, PNPLA3, IARS2, TESK2, DVL1, EXOC8,
TGFB3, MAN2A1, ACSL1, AKAP9, IL27RA, NACC2, FZD4, BRAF, HYAL3, IPPK, SNX8, SHPK, BAHCC1, CCDC82, CEP295, SNORA3A, DCP2, DNAJB1, MIER3, HDHD2, RMND1, GPR37, GZMM, RAB11FIP1, TMED1,
DBNDD2, KLF10, MRGBP, CLUHP3, AP2B1, SLC35F2, ASNS, GSTO1, PGLS, SELENOW, TESMIN, NCR3LG1, ACADM, HECW1, CKMT2, ADTRP, PPP1R12B, PLEKHJ1, MED29, TMEFF1, MARCHF8, FOXM1, HYPK, LRP11, ARSB,
NBL1, RXYLT1, EIF4G2, NUP37, PPP6R2, EDARADD, SPTBN1, NDUFB2, KDM8, SH3KBP1, SYS1, LAD1, PBLD, FICD, NACAD, SCARNA13, RBM28, CPNE7, CCDC122, TMEM184B, LOC389705, DBI, APOC1, MOAP1, PIK3CG,
PSMD12, DET1, MKNK1, ATPSCKMT, MIR1208, EID2B, EDC3, P2RX1, TGFB1, C1QL3, MGAT2, NCBP3, AK8, LOC148709, NUDCD2, SYNJ1, MAP2K3, AMFR, FMNL1, NT5C3A, KCNH1, PIN4, TASOR2, FH, ERLEC1,
DNAJB2, EIF5A, SNRPA, KRIT1, HCST, ITPKA, NDUFAF6, SPATA12, MARCHF3, PYDC1, ECI2, NDUFA3, HSPA8, DRAM1, CDK4, MALSU1, ELF4, TACC3, NRM, COG1, TAF9B, DCXR, CD55, PEX12, TAF1B,
LARS1, MIR1226, RMC1, PITPNB, COG8, GABARAPL2, MRTFA, BLOC1S3, NPAS1, NRIP3, KIF21A, LCOR, SCFD1, ANKRD9, CRYZL1, SLC16A5, MRPL23, SEC22C, CHURC1-FNTB, FAIM, LOC728819, PTDSS2, SOS1, KDM4C, RBBP8,
INTS3, HGFAC, EPHA4, SLC8B1, RFC5, SNX18, PPM1A, MRPL33, COQ3, SEPTIN7P2, POLR2H, FDFT1, RBFOX2, ELMOD1, SPINK4, FAM50A, LOC100133315, ANTXR1, H2AC17, OPA3, DPH2, ARHGAP1, SPATA20, RAPH1, CMKLR1,
G3BP2, SNAPC5, SGTB, THOC5, HINFP, CYP26A1, MTIF3, CEP164, PPP1R37, RPSA, SLC22A15, AKIRIN1, CCNG2, SBF1, CDCP1, CSGALNACT2, DNAJC9-AS1, RLF, AGBL4, PPP3CB, KLC2, DNAJB14, RMI1, SPOUT1, HES5,
GLG1, KDM3A, LONRF3, BOK-AS1, COL15A1, ARHGAP21, H3P6, LOC729970, BMP6, IFT80, PLK3, EFHC1, BRICD5, IGFLR1, MIR1538, SLC25A15, CXorf38, SOX12, LPCAT4, TIMM13, TMED2, BECN1, C1R, CCDC32, CBX2,
POLDIP3, HMGN1, CDADC1, CHEK2, ABCG4, LOC644961, EXOSC3, MTF1, GGNBP2, ACP5, TIMP1, GRIPAP1, SNRPF, CRB2, MAPK15, TCERG1, GAS5, THAP12, KCNJ11, EEF1AKMT1, SELENOO, TBL3, MYD88, DCAF13, IER3,
CD151, MKNK2, GSK3B, C20orf141, RRH, TMEM258, POLR1G, INTS1, TFDP2, TGFBR1, CALM1, C11orf91, CDK13, KCTD20, BBS5, TLCD4-RWDD3, SNX21, ITGA9, KIAA0513, CBFA2T2, NRGN, SERINC4, EMP3, EPB41L4A-AS1, SDAD1,
SMC5, LITAF, KCNQ4, TMEM72-AS1, PREPL, ICOSLG, MCUR1, QPCTL, ADGRE5, FOXP1, MC1R, COX18, PRPF38A, RAB29, SLC25A28, DYRK2, GTSE1-DT, MCMBP, LIPT1, MAN1A1, NCAPG, ARID5A, THOC6, PAGR1, CWC15,
PDCD5, SAMD8, GLB1L2, GNL3, FAM217B, GLTPD2, RAB2A, MIEF1, PLEKHB2, DNAL1, ATP7A, ARHGEF26, MIR3157, NOSIP, CDCA3, TOP6BL, KIF26B, NMRK1, CA1, LOC100287036, SH3BGRL2, CCS, MAGIX, SYNE1, LY6K,
CCDC77, CHD8, PHF11, AATF, CEP120, CORO7-PAM16, AAAS, RAET1K, SSH1, RSU1, PDCL2, BCL2L1, RAB23, SPRYD4, ACOT9, CAMTA2, MYO9B, RASA1, TM2D2, MIR4729, CDCA2, RBM5, LNP1, SLC16A1, COMMD10,
SAP130, MMP24, ACP6, SACK1E, DUSP22, EFNA2, FDX2, MOSPD3, CUX1, MYORG, PSMG1, FLAD1, EMP2, PTK6, DES, POM121, CLASP1, PRADC1, MS4A3, CD63, GCLC, RNF217-AS1, GCN1, TMEM255B, MIR3620,
FKBP3, RPL32, RCBTB2, CKAP5, KCTD19, FXYD7, PEX39, GNB2, C2CD3, PPP1R13B, LSM1, HRAS, STRN, ICAM4, HAUS3, COMMD8, KLHL18, STEAP1, LYZL6, CCT7, REXO2, NTNG1, GABPB1, DPM3, NRBP1,
RAB4B, EXT1, CCDC78, NEIL3, OSTC, ATP1A3, SAP30, NIPSNAP1, ALDH6A1, SRP72, NEUROG2, SLC25A20, KIF14, ARHGAP12, ATP8A2, AIFM3, NECAB3, POLR2I, LAMB3, PKD2L2, CLEC11A, TLE5, SPATA13, DNAH7, CD164L2,
ERAL1, SACK1D, ARHGAP42, MIR1258, COP1, CDK12, CCDC12, MPI, FAN1, LOC284648, FBXL12, LOC652276, SBDSP1, CSE1L, NEMP1, TIGD6, SRSF9, ADPRS, TFAM, SNORD52, CCDC87, HINT1, PAN2, RIOX2, RUNDC1,
RBM38, FBH1, ANKRD13D, FLVCR1, PKIB, RSRC2, NPTX1, DHRS7B, PIGH, STOML1, CTF1, AGFG2, FRAS1, GOLT1B, ATG4B, MT1DP, RBBP6, BRD4, SESN1, SNORD44, DNAAF5, MAK16, NEK8, NOB1, SCN3B,
CSRNP2, CFAP20DC, PDXP, EFTUD2, CEP192, NSA2, BCAN, DEPDC7, AFG2A, MCPH1, LRIG1, FURIN, SNORD15A, ANGPTL6, CFAP410, PPP4R1, HIP1R, GMNN, MIR3656, FYCO1, PTP4A1, SMIM7, NDUFB9, PSMB6, SLC12A9,
ANKS1B, PSMB4, HADH, GMEB2, POLK, RHOC, DNAH9, RCOR3, EEF2K, SUDS3, FXN, GINM1, SPRYD7, SPRED2, IGLL5, MYRIP, MRPS15, BCL7A, AARSD1, PRMT7, SCD5, CBARP, KLK13, PSMC2, RPIA,
RSAD1, MTX1, JADE2, HLCS, MBD3, OAT, RNPEPL1, ACTN4, PTPN11, PSMB10, MIR4309, GPR146, MPZL1, IRAK4, KLHL26, GALNT10, EXOC3-AS1, SCRT2, SMAP2, ATP2C1, GNS, POGLUT3, CAMK2N2, ATP5PD, DZIP1L,
ANXA1, PDIA4, TASOR, CANT1, CADM4, SPATA7, FLNC, SLC6A6, ATP11B, FAM120A, LOC100129361, RASD1, PIGA, CRTC2, DUSP7, LOC100506746, RXFP4, BSPRY, EMC8, FLT3LG, IST1, MZT1, MIR424, CREBBP, SNAI1,
BMPR2, PHPT1, CTPS1, EXOSC5, S100A1, PANK2, SVBP, PIGW, MIR4647, TDRP, LIN7C, RABAC1, FBXW5, GNMT, IMPA2, DEDD2, FOXD1, LRRC37A3, SF3B5, KDELR2, MATCAP1, SRRM1, SNRNP35, POGZ, PSMG2,
CCNQ, LIG1, PPP2R5C, MMP28, GLO1, SERTAD4-AS1, SYCP2, BAX, HSPA1L, RFX1, RTTN, CDO1, C6orf52, MOB3C, CHM, RABIF, MARS2, MIR326, RIC8B, ATP8B1, PLEKHM2, CRYM, NCCRP1, NPEPPS, ARIH1,
DCP1B, RBAK-RBAKDN, RASGRP1, LAMTOR5, MEX3B, BACC1, RELT, BOLA3-DT, BTG4, COPA, MED13L, ARPC4, HTR6, ACAT2, HSPA4L, NFKBIL1, IGHMBP2, NACC1, IRF1, MTCP1, CCDC71, HCFC1, CEP162, RNF115, EPHB3,
RHOV, FAM163A, SLC29A2, LNX2, CLIP1, PI4KA, SHF, PC, SSR4, EID3, TIGD4, PANK4, INTS13, TBP, GINS1, FLT3, SYNGAP1, SYK, PPP1R8, PSME3, SH3GL3, GALNT11, FLVCR1-DT, MTRR, SLC26A1,
CYP27B1, NDUFA6, NDUFC1, PHF13, KBTBD8, MRPL45P2, DOK3, SNORA7A, SCAND1, CUEDC2, ELAC1, PIAS2, C19orf25, MDM2, PHF21A, HYI, CSNK2A2, IMPDH2, MIR451B, PQBP1, PEX13, AGAP1, IKBKE, ATP5PF, INSIG2,
FEM1B, CXCL12, GLCE, TMEM131L, SEPTIN9, EPHB4, PIEZO1, STMP1, MBOAT1, PLD3, NUBPL, KIAA0040, DIPK1A, SCN9A, SMIM3, AGFG1, MAPK12, INPP5A, MAMSTR, OCIAD1, MAGOHB, CNTROB, RHOD, BIRC6, NBEAL2,
APLN, RHPN1, NDUFAF7, EIF3F, POLR3H, GTSF1, GDF15, TIMM10B, HFM1, LOC100287846, BSN, CCNG1, AP1S1, QRICH1, TMEM38B, MYEOV, ACTN2, STARD8, SPA17, NHERF2, DPY19L3, COQ10A, THAP6, PCK2, SNRPB,
ACAT1, SLC29A3, ACTN3, TMEM138, CIRBP, SON, ESCO2, PAXIP1, ERI3, AGK, STEAP3, TICRR, SLC6A9, ANKRD30BL, STRN3, NOPCHAP1, MAPKAPK5, ATP6V1C1, ADM, PCED1B, AKIRIN2, PELO, ATP6V1G1, CBX3P2, ASCC1,
PPTC7, NCOA4, PEAK1, PPP1R3D, CDKL3, YWHAH-AS1, MIR3613, SUZ12P1, ATP6V1D, CAPNS1, POU6F2, DHFR, RASGEF1C, HMGB1, GABPB2, ETV5, KIF20A, AKR1B15, RAD51L3-RFFL, CGRRF1, ABCB9, CSNK1G1, MINDY2, FOS, THOC7,
KCNC4, ADI1, MAP2, METTL4, HPF1, TMEM185B, NME4, MGME1, DMAC2, MIR4664, MELTF-AS1, SPRING1, ALDH5A1, FBXO32, LINC00173, CC2D1B, MICALL1, SOBP, ASF1B, ASXL2, PPIL3, TMEM14C, SMIM26, OTUB2, FHL2,
SF3B1, HNRNPDL, TMOD2, ATP6V0A2, FEZ2, CYP2U1, CLDN5, AP5S1, PARP12, KCTD13, AASDHPPT, GOLGA2, MCOLN1, PCIF1, SERPINB1, ANAPC13, GORAB, SP4, MTO1, LAMC3, GPAM, C6orf89, ISOC1, PSMG3, PLXNA3,
ANTKMT, PRH1-PRR4, ABCA2, HFE, NUP210, HDAC1, CEP97, NFE2L1, MIR129-2, APOA1, C2CD4A, HNRNPK, SEMA4C, RBFOX1, ATP2A1, MOGS, LOC283335, POLR2M, RCAN1, COL23A1, GEMIN7, C19orf33, CRACR2B, PPP3CA, KMT5A,
LUC7L, SLC9D1, CDH23, GRHPR, RNF114, PNMA8A, CRLF3, TMEM127, MTERF3, CFAP210, PPM1M, BUB1B, SYT5, LIG3, HS3ST3B1, AFMID, FAM167B, SPIRE2, DLX1, PAFAH1B1, CMC4, CPE, CLDN15, SYTL1, MLYCD,
PLTP, LOC100630923, MFSD1, SMC6, JMJD8, MAPK8IP3, DGKH, NHLRC2, SH2D3A, GABPB1-IT1, SOCS1, CNP, MEGF11, ADAP1, MALAT1, LOC100130417, FBXO15, MIR3178, DDX31, RBM4B, E2F5, GTF3C5, FZD9, HSD17B10, KCNH2,
SEC62, PTOV1, TMEM178A, E2F3, OXA1L, PRKCB, NXT2, AKIP1, C6orf132, ARID3B, MIR3918, GDI1, KARS1, SUGP1, HARBI1, MRPS18A, LOC728730, FRMD8, MIR196A1, NOL8, TAGLN2, ANKRD34A, ITGA5, GMPR, TGM2,
ME2, NR1D2, KIF3B, PRKN, MTPN, BICC1, RRAS, COPS6, ITPRIPL1, BLOC1S5, OXLD1, HMGN3, SEC14L4, MCM3, RBM14, ECE2, PTRHD1, ELK3, CCDC169, CCDC169-SOHLH2, RTRAF, RPRD1B, COA1, SNF8, SRSF3,
CIRSR, FSIP1, CDC37, SLC25A22, RNPC3, KLHDC3, ACBD7, CTBP1, QARS, NDUFA10, ADRA1B, PLEKHG6, ACSM4, SNORD100, SORT1, AEN, NUDT6, KIF27, DCAKD, GCDH, OTUD3, ST3GAL4, FOSL2, SNORD68, STK35,
RTL6, MFHAS1, CRKL, SURF2, ATXN7L1, MIR636, TMEM203, PRDM15, TMEM167B, DISP1, SKIDA1, ACAA2, KPNA4, SNORD51, HJV, SWAP70, SLC30A2, MRPL34, LSM3, APBA3, FIG4, C5orf24, NAE1, MIR4321, CASD1,
RFC2, TFCP2L1, CTSC, MIR365A, EIF3D, CDHR2, DUS3L, CD58, RGL1, PAN3-AS1, ANXA6, FUCA1, C2orf68, LCA5L, PROSER2, NUB1, PET100, PRR14L, DUSP5P1, CNNM2, RAB33B, ADAMTS4, PFN2, CTSS, PIGF,
DENND5B, ALG10, FGFR1OP2, CERS2, KANSL3, CCDC85A, SUSD1, NTNG2, MAN2C1, PLPPR2, SNORD2, RAPGEF3, SLC20A1, JAM2, SLC35F1, AQR, MIR4683, OXSR1, DRC7, EIF2AK1, LDHB, CRY1, SARAF, SYT7, BNC1,
HRH3, HERC1, CXCL8, MDN1, SH3BGRL3, MIR4674, LEP, MIR3193, EXOSC8, NUDT18, MCF2L2, FEM1A, FRG1, KCTD15, CCDC163, RIDA, CFAP206, SENP2, TIPIN, MAP2K1, RAD23A, TMEM120A, PSMD8, CFD, SYCP2L,
SNRK, ETFA, SLC12A6, SFMBT1, L3HYPDH, ATP1B2, S1PR5, OSBPL5, PRR16, AKT2, SMIM14, NSRP1, RDX, RILP, RNF19A, CEBPB, GLUL, OFD1, LOC100379224, ARRB2, DHRS4-AS1, SMTN, LOC100506023, TMLHE, LHFPL2,
SPACA9, NDUFAB1, CTSL, PKD1L2, MFAP4, SLC11A2, NFXL1, FBXL4, GAB3, HSF2BP, DAP3, ERCC6L2-AS1, CHL1, MRPL13, CCDC126, MOSMO, LRRC8A, ATF5, KIF15, SSBP4, MCFD2, PCNA, FBXL14, CAPN10, IRF4,
CENPS-CORT, LRRC61, OXSM, MAP1LC3B2, SLC25A36, CYRIB, ATP6V1F, HPCAL1, PASK, ATP6V0E2, MROH8, ATP8B3, MIR215, MITF, ARHGAP33, PPIC, GNAS-AS1, BATF3, CCDC159, MAP1LC3B, LMNB1, NFKBID, PSMD5, GADD45GIP1, RBP5,
MELK, FIP1L1, ERI1, NEK9, PLPP1, ARHGEF28, RNPS1, DBF4, NAP1L1, SPCS3, TIMM9, CASP8AP2, DNASE1L1, KREMEN2, FOXRED1, LOC100131257, CENATAC, SPAG17, PRMT8, POMP, CREBL2, RRAGC, INO80B, SEPTIN11, MTR,
GSE1, CGB7, ANKS1A, DCUN1D1, NOL7, IGFBP4, SUGP2, CUL1, TBL1XR1, TIMM22, KIFAP3, P4HA3, POLQ, ANKRD19P, SEC24A, ATG101, SYNGR4, PARP1, HCRT, KIF1B, CYP51A1, SRP19, FAM222A, SNRPD2, THBS3,
CA5BP1, SOCS6, LRRK2, CC2D2B, ELP1, DIRC3, NPAT, IKZF3, LINC01600, DNAJC28, BDP1, RAB5C, BCL11A, POLR3B, PRRG2, NOC3L, KLHL32, GABARAPL1, TELO2, LOXL1, SMC4, H2AC11, CDC25C, C9orf43, FUS,
BAIAP3, LOC152225, HMGN2, ELOVL3, MDC1, GIT2, NKD1, ELOVL5, FYN, PIGG, IFI6, CDK5R2, RPP25, C12orf57, DNAAF11, GRB2, HEMGN, NPC1, H2AC14, PMEPA1, INCENP, SNORA44, C1orf122, PLCL2, SELENOK,
SERPINB9, FLJ22184, ASAH2B, CENPN, PWWP2B, PSMD13, SGO1, DDX52, CDC45, ROBO3, AEBP2, RWDD2B, RPS16, GALC, SNPH, SERGEF, SPRTN, KIAA1958, LOC100132356, C1orf216, SEC22B, SNORD30, COL7A1, LETMD1, LRRC4,
NUDT16, IRAG1-AS1, SNORA14A, GPR25, HABP4, UQCC6, HMGXB4, EIF5A2, ABCC4, SNX30, SMIM5, RPL13AP5, TIMCC, ANGPTL5, APOOL, PLA2G15, ELP5, FCSK, GRPEL1, LMBRD2, COXFA4, IL1RAP, FANCD2, KIF5B, PIP5KL1,
C5orf63, PPM1H, MOSPD2, KCNH4, RASD2, FAHD1, FKBP15, TEAD4, ARHGEF2, LUZP6, EIF4E2, NPPC, RAD54B, GNB3, LACTB2, ANKZF1, GATD1, PDZD11, RNFT2, ATP6V0B, CADM1, NDUFB3, LZTR1, GCAT, CCDC85C,
SNX25, SPIDR, HNRNPF, CHST14, DMAP1, LSS, FLII, PGK1, FGF11, PGF, TCEANC, DOC2GP, CFAP221, MAPRE2, TLL1, GRN, SMARCC1, LOC100507194, SEC14L1, TMOD1, NUP153, NTPCR, HUS1B, ME1, SAE1,
SCAP, RRAGA, BCL2L2-PABPN1, MAPK9, MIR339, SSBP2, PRKD1, RAD21-AS1, NAMPT, LRRC10B, MRPS10, SCFD2, TMEM87A, MIR22HG, TMEM17, GRK4, RHPN1-AS1, SOD2, REDIC1, AGPAT2, CNN3, DUSP15, FAM8A1, AP3M1, LOC100130987,
CTSH, FASTKD5, MYL5, CDK2, PMM1, H3C12, MIR4726, NES, MYC, GABPA, LOC100506801, PARP16, CUL7, C2CD2L, SYPL2, RPL13AP20, MIR3614, C1QTNF2, PCOLCE2, NEK2, LYRM2, STAMBP, CERS5, GID4, NUP50,
ORMDL3, PPM1E, MSH4, BBIP1, SNORD28, ISCA2, SLC66A3, POMK, MAP1B, CD44, C3, CROCCP2, ECH1, SEC61A2, NDUFA12, SLC2A8, CSRP2, ADCK2, SNHG11, PARL, SLC22A11, MIR145, RASL12, IMP4, KIZ,
EMG1, ANAPC5, DYNLRB1, STAT3, PTBP2, FXYD5, RPAP3, CKLF, MAPK1IP1L, PDP1, GK, CARD9, CACNA1G, MFSD12, SEPTIN2, KCMF1, PPFIBP1, MIR4466, EPHX1, NKPD1, ATP5MC2, ALKBH7, BIK, RCBTB1, LOC730102,
MTRF1L, SNHG12, TCIRG1, THEM4, MAP3K4, KLHDC7B, ACTG1, AUP1, OR52W1, PPP1CB, ETV6, H2AC21, NFATC2IP, STON1-GTF2A1L, IVD, CFAP107, CEMIP, MTFMT, ANKRD13C, EIF4A2, MTMR6, SCCPDH, MIR4470, MIR589, SERAC1,
KLHL13, NCOR2, NAA35, SECISBP2L, RBMXL1, HSPA5, MIR4784, FTCD, HES1, PTPRD, PDIA2, PIGT, NFATC1, DRC8, HDHD5-AS1, HECTD3, ARMC6, SLC22A4, IL17RD, MMP15, MIR153-1, LARP7, RC3H2, PLXNB3, OAZ3,
SOCS4, SRFBP1, LOC100287015, TMEM161B, DERL2, OLIG1, TFAP2A, DGCR8, MIR3913-2, CNOT4, SCN5A, PCNP, MRPL49, ANXA3, HIBCH, EPM2AIP1, FBXL5, PNCK, LHCGR, C8orf44, HIPK1, IL9, SPRY2, FANCB, PKIG
